Organism: Drosophila melanogaster
Source: Alliance of Genome Resources disease annotations
Evidence codes: IEA electronic annotation

Associated genes (2):
- mav (maverick): implicated via orthology, IEA based on NODAL (Hsa)
- opa (odd paired): implicated via orthology, IEA based on ZIC3 (Hsa)

Disease: visceral heterotaxy 5
A visceral heterotaxy that is characterized by complete right-to-left reversal of the position of the major thoracic and abdominal organs and that has material basis in heterozygous mutation in the NODAL gene on chromosome 10q22.
Identifier: DOID:758
Synonyms: complete transposition; HTX5; laterality sequence; NODAL-RELATED CONDITION; situs inversus; situs inversus totalis
Parent terms: is a visceral heterotaxy; is a autosomal dominant disease
